GO term: mitotic nuclear bridge stalk
Species: Schizosaccharomyces pombe
Database: Gene Ontology annotations
Description: Either of the regions of a mitotic nuclear bridge proximal to the main portion of each daughter nucleus. The nuclear envelope in the stalk regions is depleted of nuclear pore complexes.
Identifier: GO:0140511
Parent terms: is a cellular anatomical structure; part of mitotic nuclear bridge
Aspect: cellular component
Evidence codes: EXP inferred from experiment

Genes annotated directly (1):
- les1 (nuclear bridge Ish domain protein Les1): is active in, EXP (existence overlaps mitotic anaphase) PMID:32848252
